Set: GOBP_ENDOSOME_ORGANIZATION
Species: Homo sapiens
Database: MSigDB 2026.2.Hs, GO biological process
Description: endosome organization
Exact source: GO:0007032

Members (98):
AKTIP, ALS2, ANXA8, ANXA8L1, ARFGEF2, ATP6AP1, ATP6AP2, ATP6V0A1, ATP6V0B, ATP6V0C, ATP6V1A, ATP6V1D, ATP6V1F, ATP6V1H, BLOC1S6, CHMP1A, CHMP1B, CHMP2A, CHMP2B, CHMP3, CHMP4A, CHMP4B, CHMP4C, CHMP5, CHMP6,
CHMP7, CLCN3, CORO1C, DNAJC13, DNM1, EEA1, EXOC8, FASLG, FHIP1B, HGS, HOOK1, HOOK2, HOOK3, IST1, LAMTOR1, LAPTM4B, MICALL2, MVB12A, MVB12B, PDCD6IP, PHETA1, PHETA2, PI4K2A, PI4K2B, PIK3C3,
PLD3, PLD4, PLEKHF1, PLEKHF2, PRKN, RAB11A, RAB22A, RAB27A, RAB7A, RILP, RNASEK, RNF26, SCARB2, SNF8, SNX1, SNX10, SNX3, SNX33, SNX5, SQSTM1, STAM, STAM2, STX6, SYNJ1, TMCC1,
TMEM9, TOM1, TSG101, UBAP1, UBR4, USP50, USP8, VPS11, VPS18, VPS25, VPS28, VPS33B, VPS36, VPS37A, VPS37B, VPS37C, VPS37D, VPS4A, VPS4B, VTA1, WASH3P, WASHC4, WASHC5
